GO term: 2 iron, 2 sulfur cluster binding
Species: Xenopus tropicalis
Database: Gene Ontology annotations
Description: Binding to a 2 iron, 2 sulfur (2Fe-2S) cluster; this cluster consists of two iron atoms, with two inorganic sulfur atoms found between the irons and acting as bridging ligands.
Identifier: GO:0051537
Synonyms: 2 Fe 2 S cluster binding; 2 iron, 2 sulphur cluster binding; 2Fe-2S cluster binding; diiron disulfide cluster binding; diiron disulphide cluster binding; iron-sulfur cluster 2Fe-2S binding
Parent terms: is a iron-sulfur cluster binding
Aspect: molecular function
Evidence codes: IBA biological aspect of ancestor; IEA electronic annotation; ISS sequence or structural similarity

Genes annotated directly (5):
- ciapin1 (cytokine induced apoptosis inhibitor 1): enables, ISS; IEA
- cisd1 (CDGSH iron sulfur domain 1): enables, IEA; IBA
- cisd2 (CDGSH iron sulfur domain 2): enables, IEA; ISS; IBA
- cisd3 (CDGSH iron sulfur domain 3): enables, IEA; IBA
- sdhb (succinate dehydrogenase complex subunit B, iron sulfur (Ip)): enables, IEA; ISS

Genes annotated directly: enables, IEA (14):
- aifm3 (AIF family member 3)
- aox1 (aldehyde oxidase 1)
- aox3 (aldehyde oxidase 3)
- bola2B (bolA family member 2B)
- cmah (cytidine monophospho-N-acetylneuraminic acid hydroxylase)
- fdx1 (ferredoxin 1)
- fdx1l.2 (ferredoxin 1 like gene 2)
- fdx2 (ferredoxin 1-like)
- LOC100498581 (apoptosis-inducing factor 3)
- rfesd (Rieske (Fe-S) domain containing)
- uqcrfs1 (ubiquinol-cytochrome c reductase, Rieske iron-sulfur polypeptide 1)
- XB5959486 (Novel protein containing Rieske [2Fe-2S] domain and Protein of unknown function (DUF455) domains)
- XB5992703 (uncharacterized XB5992703)
- xdh (xanthine dehydrogenase)

Genes annotated directly: enables, IBA (4):
fxn isca1 isca2 iscu
